Organism: Homo sapiens
Source: miEAA, NPInter mature

microRNAs (72):
- hsa-miR-154-3p
- hsa-miR-579-3p
- hsa-miR-2052
- hsa-miR-19b-2-5p
- hsa-miR-20a-3p
- hsa-miR-3200-3p
- hsa-miR-216b-5p
- hsa-miR-541-3p
- hsa-miR-4282
- hsa-miR-2113
- hsa-miR-376b-3p
- hsa-miR-561-3p
- hsa-miR-448
- hsa-miR-33a-3p
- hsa-miR-324-3p
- hsa-miR-548t-5p
- hsa-miR-30a-3p
- hsa-miR-129-2-3p
- hsa-miR-19a-3p
- hsa-miR-450b-3p
- hsa-miR-4324
- hsa-miR-29b-2-5p
- hsa-miR-338-3p
- hsa-miR-381-3p
- hsa-miR-654-3p
- hsa-miR-382-3p
- hsa-miR-200b-5p
- hsa-miR-1207-3p
- hsa-miR-4307
- hsa-miR-182-3p
- hsa-miR-3144-3p
- hsa-miR-4303
- hsa-miR-1278
- hsa-miR-376a-3p
- hsa-miR-593-3p
- hsa-miR-548g-3p
- hsa-miR-22-3p
- hsa-miR-518a-3p
- hsa-miR-302c-3p
- hsa-miR-429
- hsa-miR-539-3p
- hsa-miR-200c-3p
- hsa-miR-300
- hsa-miR-758-3p
- hsa-miR-4288
- hsa-miR-19b-1-5p
- hsa-miR-330-3p
- hsa-miR-153-3p
- hsa-miR-1200
- hsa-miR-487a-3p
- hsa-miR-3127-5p
- hsa-miR-144-3p
- hsa-miR-632
- hsa-miR-519b-3p
- hsa-miR-1271-5p
- hsa-miR-96-3p
- hsa-miR-4251
- hsa-miR-3065-3p
- hsa-miR-519a-3p
- hsa-miR-548d-3p
- hsa-miR-1279
- hsa-miR-505-3p
- hsa-miR-33b-3p
- hsa-miR-3177-3p
- hsa-miR-93-3p
- hsa-miR-3159
- hsa-miR-519c-3p
- hsa-miR-1324
- hsa-miR-527
- hsa-miR-495-3p
- hsa-miR-548n
- hsa-miR-7-2-3p

microRNA set: FYTTD1
